# ZNF709 (zinc finger protein 709)

Organism: Homo sapiens
Source: ChEA3 tissue library, colon
Content: genes co-expressed with the factor in samples of this tissue

Co-expressed genes (300):
HNRNPA1P63 SSMEM1 CTD-2311A18.1 RP11-90P16.1 XKRYP6 RP11-2G1.2 RAB9AP4 RP11-332G1.1 CDY17P OFD1P11Y RP11-216N14.10 CTD-2535P7.1 YBX1P9 OR4G3P ZCCHC13 OR9R1P AC007322.1 OR2J1 PPIAP17 BIRC8 CICP13 PUDPP3 CDY1 KRT18P49 CDY2B
OFD1P5Y RP11-1K3.1 CDY2A RP11-345P4.11 RAB9AP2 RP11-554D14.5 RP11-294C11.7 OR56A7P RP11-502M1.1 PGAM4P1 CTD-2535P7.2 MSGN1 GALP RP11-692E14.1 RP11-66C24.1 KYNUP3 OR1N1 SRGNP1 RP5-1068H6.1 OR9G2P PRAMEF27 RP11-569D9.5 YR211F11.2 TRIM60P13 LCE3D
RP11-349A22.2 RP11-758I14.2 GOLGA6L11P OSBPL9P4 RP11-459D20.1 AADACL4 RPL12P36 AC127383.1 MGAT2P1 ADAM24P OR10Q1 IQCF2 CTD-2183H9.7 RP11-242C24.3 CDY22P RP11-606P2.1 TMPOP1 CDX4 RP11-54J7.2 RARRES2P5 TSPY11P MAGEB4 OR11H12 ZNF886P IGLVIV-59
KRTAP1-4 ELOCP30 FAM197Y7 RP11-504E21.1 GAPDHP17 RP11-790J24.2 OR4B1 AC002523.1 CICP1 BTF3L4P3 RP11-108M12.2 XXBAC-B33L19.15 RP11-513D4.1 FOXN4 OR5W2 MSRB1P1 RP11-216P16.7 RP11-666A1.7 CYP2A13 NTF6G RP11-58H15.3 PGAM1P9 CTC-479C5.6 AC074117.13 MTND2P19
MTCO2P4 OFD1P13Y KRTAP4-8 MOGAT1 RP11-499P1.1 OR8G7P RP11-266L9.3 RP11-448N11.1 RP11-348A7.1 RP11-640I15.2 SNX33P1 XXBAC-BPG111L9.8 RP11-498E11.2 RP11-775E10.1 MTCYBP27 KLK9 RP11-746P2.6 RP11-213G2.5 OR1E1 KRTAP3-4P SMARCE1P7 CDY7P RP11-115A14.1 KRTAP16-1 HTR3D
ADIG AGGF1P8 OR9A2 SFTA3 RP11-81B23.1 SYF2P1 RP11-751L19.1 OR1F12P AF238380.8 TEX13A OR5W1P RP11-30P21.2 IFNWP9 UBTFL2 KRTAP3-3 RP11-211A18.2 OR13C3 TTC39DP GHRHR OR5A1 IL3 ODF4 CTB-14A14.1 OR6U2P RFPL3
RP11-244B22.7 RPS6P16 OR3A3 KCNJ18 RNASEH1P2 RP11-115D7.3 GOLGA8T OR6C6 RP11-715F10.6 INHA ZSWIM5P2 RP1-290I10.2 PRNT PPIAL4E OR10J4 OR10J5 MTND5P22 OFD1P18Y OR8J3 ARL5AP1 WBP2P1 LRRC37A12P OR2W1 RP11-551G24.3 FAM149B1P1
GNAI2P2 RP11-552E4.2 OR7H2P RP13-395E19.4 FABP5P13 CDRT15P5 CDY1B CTD-2144E22.11 MTND4P1 RP11-345K9.3 CTB-25J19.1 OR4F4 TBL1YP1 OFD1P10Y GM2AP1 CTXN3 AC006366.3 MTCO1P52 CENPUP1 OR4G11P OR4D5 DPRXP5 SERPINA13P DMRT3 MTND5P17
RP11-466G12.2 CDY18P OFD1P4Y RP11-404G16.2 RP11-332P22.2 RP11-703P11.1 CCDC54 ZNF619P1 RP11-104H15.12 XXYAC-YM21GA2.1 DUX4L31 SALL4P5 RP11-86K22.1 OR5M2P MRM3P2 OR5BB1P AC093850.1 RP11-358N4.6 RP11-561N12.8 OR10G1P VN1R31P OR2B2 ATP6V1G1P2 RPS23P5 ZPBP
MUC22 RP11-366M4.6 RP11-206P5.2 CUBNP2 USP24P1 OR1E3 OR52S1P MTCO3P11 VN2R1P RP11-20D14.4 HMGB3P12 AC009518.3 RPL26P34 HSFY3P RP11-154P18.2 RP11-118H4.3 BCLAF1P1 DUX4L46 RP5-1012F16.2 RP4-743O11.1 PGLYRP4 CCT6P2 TATDN2P1 RP11-702L6.1 RP11-296L22.7
APOBEC2 TGIF2P1 PIGPP2 RPSAP71 OR2M7 RP11-526I8.2 LL22NC03-123E1.5 RP11-220H4.2 CTD-2122P11.1 FBXO39 RP11-638L3.4 CDC27P1 UBTFL1 C11orf98P1 OR2V1 OR4D11 AC009477.7 SEPTIN14P1 GOLGA8Q GTF3AP5 CTD-2545G14.2 RP11-1109M24.15 NPM1P28 AP003385.2 H2AZP6
C1GALT1P3 OR4F17 PTPN2P1 RP11-487I5.4 CTD-2126E3.5 AP000654.5 RP11-2H8.4 AC006539.3 ZFYVE9P2 SLC25A31 RP11-111G20.3 RPS3AP35 RP11-234B24.5 RP11-444C12.1 TXNDC2 OR52N5 FAM170A AC092570.4 SPAG11A MTATP6P20 CTD-2312P21.1 NATP ACRV1 RP11-453D16.1 OR8S1
